# eNOS activation

Organism: Homo sapiens
Source: Harmonizome dataset Reactome Pathways 2014
Set type: pathway

Genes (7):
- LYPLA1 (lysophospholipase 1)
- AKT1 (AKT serine/threonine kinase 1)
- HSP90AA1 (heat shock protein 90 alpha family class A member 1)
- ZDHHC21 (zDHHC palmitoyltransferase 21)
- CALM1 (calmodulin 1)
- CAV1 (caveolin 1)
- NOS3 (nitric oxide synthase 3)

Link: http://www.reactome.org/PathwayBrowser/#/R-HSA-203615
